# clinical

Organism: Homo sapiens
Source: Harmonizome dataset Phosphosite Textmining Biological Term Annotations
Set type: biological term
Association: protein-biological term associations by occurrence of biological term in abstracts of publications describing phosphosite on protein
Measurement: association by text-mining

Genes (177):
ITGB1 PIK3R1 PAK1 ABL1 MAP2K4 MYBBP1A SYK MCL1 MCM2 TSC1 IRS1 LYN NOS3 CCND1 PRKAR2B MAPK3 KCNK2 VASP CHEK2 BAD SMAD2 FANCD2 HNRNPU CDCA5 PPP1R12A
IKBKB RAF1 DSP CDKN1B DPYSL2 TNNI3 RPS6KA1 GRIA1 DOCK1 AKT1 PAK2 GRIN1 EIF4E LRRC4C FOXA2 CDC25C TP53 CREB1 MAPKAPK2 PRKCE TRIP6 PLCG1 TSC2 AQP5 ERBB2
TRIM28 PDGFRA FLT3 KIT TTC3 ACACA PRKDC DCK PTEN EWSR1 MAPK1 PEAK1 APP MCU LIPE RELA PTK2 TGFBR1 GPSM2 PHB1 STAT1 NR3C1 BTK AKT1S1 ESR1
TWIST1 CDK9 EIF4EBP1 KCNJ2 OPRM1 GSK3B SMC1A EEF2 BCR BRCA2 POLR2A ATM ENO1 PRKAR2A CAV1 GSK3A AR CD22 GSTP1 BCL2 PRKAA2 CTTN SPIN1 FOXO1 CCR5
MAPT NBN CRKL ATF4 TACSTD2 PRKAA1 SHOX HSP90AA1 NOS2 CDKN1A ZAP70 PPP2CA RB1 SYN1 RPS6KB1 SHC1 BCAR1 GATA1 EEF2K H2AX MET STAT4 CASR RORA SLC29A1
PRKCA ESR2 STAT3 NFKBIA PTK2B FLCN STAT5A PDPK1 SP1 SRC MAPK9 PDE10A IGFBP1 HSPB1 MAPK14 RXRA PXN RET SSTR2 MDM2 STAT2 PPP1R1B RPS6 FAS PGRMC1
IFNAR1 LCN1 TNNT2 H3C1 GCSAM CHUK FGD1 CBL MDM4 JAK1 WWOX PTTG1IP MTOR GRIN2B CDK1 MAPK8 SMAD3 ERBB3 KAT7 JUN HSPB6 SREBF1 STAT6 EGFR CHEK1
SGK1 PRKCZ
